Organism: Macaca mulatta
Source: Gene Ontology annotations
Aspect: molecular function
Evidence codes: IBA biological aspect of ancestor; IEA electronic annotation

Genes annotated directly (2):
- SLC29A2 (solute carrier family 29 member 2): enables, IEA; IBA
- SLC29A3 (solute carrier family 29 member 3): enables, IEA; IBA

Genes annotated directly: enables, IEA (6):
HSP90AB1, SLC28A1, SLC28A2, SLC28A3, SLC29A1, SLC29A4

Further genes annotated to more specific terms (3):
SLC22A1 SLC22A2 SLC25A26

GO term: nucleoside transmembrane transporter activity
Enables the transfer of a nucleoside, a nucleobase linked to either beta-D-ribofuranose (ribonucleoside) or 2-deoxy-beta-D-ribofuranose, (a deoxyribonucleotide) from one side of a membrane to the other.
Identifier: GO:0005337
Parent terms: is a nucleobase-containing compound transmembrane transporter activity; is a carbohydrate derivative transmembrane transporter activity
Child terms with annotated genes: nucleoside:sodium symporter activity (3); purine nucleoside transmembrane transporter activity (3); pyrimidine nucleoside transmembrane transporter activity (9)
